Disease: arteriolosclerosis
Species: Xenopus tropicalis
Database: Alliance of Genome Resources disease annotations
Description: An arteriosclerosis that is characterized by thickening of the wall of the small arteries and arterioles, caused by deposition of hyaline material in the wall or concentric smooth muscle wall hypertrophy, and results in lumen narrowing and tissue ischemia.
Identifier: DOID:5162
Synonyms: Arterioloscleroses
Parent terms: is a arteriosclerosis
Evidence codes: IEA electronic annotation

Associated genes (8):
- LOC100497914 (complement C3): marker via orthology, IEA based on C3 (Hsa)
- LOC100497762 (complement C3): marker via orthology, IEA based on C3 (Hsa)
- c3 (complement C3): marker via orthology, IEA based on C3 (Hsa)
- LOC100491968 (complement C3): marker via orthology, IEA based on C3 (Hsa)
- LOC100492966 (A.superbus venom factor 1): marker via orthology, IEA based on C3 (Hsa)
- LOC100492134 (complement C3): marker via orthology, IEA based on C3 (Hsa)
- LOC101734099 (complement C3): marker via orthology, IEA based on C3 (Hsa)
- LOC108646250 (complement C3): marker via orthology, IEA based on C3 (Hsa)
